Gene list: hepatitis c
Species: Homo sapiens
Database: Harmonizome dataset GAD Gene-Disease Associations
Description: A viral infectious disease that results_in inflammation located_in liver, has_material_basis_in Hepatitis C virus, which is transmitted_by blood from an infected person enters the body of an uninfected person. The infection has_symptom fever, has_symptom fatigue, has_symptom loss of appetite, has_symptom nausea, has_symptom vomiting, has_symptom abdominal pain, has_symptom clay-colored bowel movements, has_symptom joint pain, and has_symptom jaundice. (Human Disease Ontology, DOID_1883)
Set type: disease
Association: gene-disease associations curated from genetic association studies
Measurement: genetic association by data aggregation from genome-wide association and other genetic association studies

Genes (75):
- ADA (adenosine deaminase)
- AGT (angiotensinogen)
- AK9 (adenylate kinase 9)
- ALDOB (aldolase, fructose-bisphosphate B)
- AP1B1 (adaptor related protein complex 1 subunit beta 1)
- APOE (apolipoprotein E)
- BMP8B (bone morphogenetic protein 8b)
- CABIN1 (calcineurin binding protein 1)
- CCL2 (C-C motif chemokine ligand 2)
- CCL5 (C-C motif chemokine ligand 5)
- CCR2 (C-C motif chemokine receptor 2)
- CCR5 (C-C motif chemokine receptor 5)
- CD34 (CD34 molecule)
- CD4 (CD4 molecule)
- CD80 (CD80 molecule)
- CD81 (CD81 molecule)
- CTLA4 (cytotoxic T-lymphocyte associated protein 4)
- CXCL12 (C-X-C motif chemokine ligand 12)
- CXCR2 (C-X-C motif chemokine receptor 2)
- EGF (epidermal growth factor)
- EGFR (epidermal growth factor receptor)
- EIF2AK2 (eukaryotic translation initiation factor 2 alpha kinase 2)
- EPHX1 (epoxide hydrolase 1)
- FAS (Fas cell surface death receptor)
- FGL1 (fibrinogen like 1)
- GRAP2 (GRB2 related adaptor protein 2)
- HFE (homeostatic iron regulator)
- HLA-A (major histocompatibility complex, class I, A)
- HLA-B (major histocompatibility complex, class I, B)
- HLA-C (major histocompatibility complex, class I, C)
- HLA-DQA1 (major histocompatibility complex, class II, DQ alpha 1)
- HLA-DQB1 (major histocompatibility complex, class II, DQ beta 1)
- HLA-DRB1 (major histocompatibility complex, class II, DR beta 1)
- HLA-DRB3 (major histocompatibility complex, class II, DR beta 3)
- IFI27 (interferon alpha inducible protein 27)
- IFNAR1 (interferon alpha and beta receptor subunit 1)
- IFNAR2 (interferon alpha and beta receptor subunit 2)
- IFNG (interferon gamma)
- IFNL3 (interferon lambda 3)
- IL10 (interleukin 10)
- IL10RA (interleukin 10 receptor subunit alpha)
- IL12B (interleukin 12B)
- IL12RB1 (interleukin 12 receptor subunit beta 1)
- IL18R1 (interleukin 18 receptor 1)
- IL19 (interleukin 19)
- IL1B (interleukin 1 beta)
- IL20 (interleukin 20)
- IL22 (interleukin 22)
- IL24 (interleukin 24)
- IL2RB (interleukin 2 receptor subunit beta)
- IL33R (interleukin 33 receptor)
- IL4 (interleukin 4)
- IL6 (interleukin 6)
- ITGB3 (integrin subunit beta 3)
- KIR2DL3 (killer cell immunoglobulin like receptor, two Ig domains and long cytoplasmic tail 3)
- LDLR (low density lipoprotein receptor)
- LTA (lymphotoxin alpha)
- LTBP2 (latent transforming growth factor beta binding protein 2)
- MBL2 (mannose binding lectin 2)
- MPO (myeloperoxidase)
- MX1 (MX dynamin like GTPase 1)
- NFKB1 (nuclear factor kappa B subunit 1)
- OAS1 (2'-5'-oligoadenylate synthetase 1)
- PRL (prolactin)
- PTPN22 (protein tyrosine phosphatase non-receptor type 22)
- SLC11A1 (solute carrier family 11 member 1)
- SLC6A4 (solute carrier family 6 member 4)
- SP110 (SP110 nuclear body protein)
- STAT5A (signal transducer and activator of transcription 5A)
- SULT2B1 (sulfotransferase family 2B member 1)
- TAP2 (transporter 2, ATP binding cassette subfamily B member)
- TFRC (transferrin receptor)
- TGFB1 (transforming growth factor beta 1)
- TNF (tumor necrosis factor)
- TNFRSF1A (TNF receptor superfamily member 1A)
